# PITX2 (paired like homeodomain 2)

Organism: Homo sapiens
Source: ChEA3 tissue library, innate immunity
Content: genes co-expressed with the factor in samples of this tissue

Co-expressed genes (300):
HOXC8, TYRP1, HAND1, TEK, FOXC2, KRT8, KRT18, PAPPA, TAGLN, NPNT, HOXB9, DSC3, TRABD2B, GPR87, GKN1, NKX2-5, ACTA2, NID2, GDF6, ARSI, HSPB8, NNMT, NPPB, BNC1, MYL7,
EGFLAM, MYOCD, KRT7, GATA4, HMGA2, GDF2, HAPLN1, PRSS35, CPZ, JPH2, KRT19, LRRN4, ACTG2, BDKRB1, CNN1, ACTC1, GATA6, SLCO2A1, WNT2, PEAR1, TSPAN8, LMCD1, CCN1, FDCSP, HOXD10,
CPA4, LUM, DSP, FOXL1, PHLDB2, TBX3, PXDN, KDR, FRMD6, SERPINH1, ADAMTS19, TFPI2, TMEM200A, CCN4, IGF2, ITGA1, FBLIM1, KISS1, LOX, MFGE8, AQP1, SLC22A3, DLC1, SOD3, FSHR,
MYRF, KDELR3, HOXD9, TCIM, AADAC, MAB21L2, CREB3L1, HOXC6, ADGRG6, ADGRL4, ADAMTS12, CTHRC1, GPX8, IGFBP7, CHSY3, RGS5, COLEC10, DKK1, SOX17, MYL3, MAGEA2B, CCN2, COL18A1, ITGA2, NPY,
PTHLH, SERPINE1, RSPO3, TBX2, EVA1A, MAGEA2, SSTR1, FKBP10, MYL9, GPC6, NTF3, EGFL6, PARVA, KRT8P8, CDH11, VEGFC, ANXA8, NGF, VTN, HOXC9, CHRM2, TPM1, NRK, IL11, MYOZ2,
AFAP1L2, CCDC80, ANXA10, MYH6, BMP4, ODAM, MFAP2, IL33, ANKRD1, AC004231.7, AJUBA, PENK, SYDE1, LAYN, ADAMTS1, THSD1, TRIM55, SERTM2, LCN1, MSRB3, ROR2, ZSWIM5P3, FOXD1, HAND2, BMP2,
TTC4P1, SPRR2F, RP11-415I12.2, RPL29P19, IP6K3, SACK1B, FLT1, TGFB1I1, MYCT1, ADAMTS9, MEST, TMPRSS11E, HOXD13, MAGEA3, CAVIN1, FBLN2, SYNPO, MXRA8, KRTAP2-3, MFAP5, CRLS1, EFEMP2, SRPX2, LMOD1, MT1B,
LRIG3, SCARF2, LAMC2, CD248, CPA1, SLC7A2, F2RL2, CDH5, LOXL2, OR51B4, SHC1, LAMB1, ARSJ, TBX18, COL15A1, EDNRA, PRSS23, OSMR, CALD1, ERRFI1, RGS4, IL32, RP11-495P10.9, TBX15, RP11-411G2.1,
CACNG6, OR2I1, ITGB6, BDNF, SH2D4A, UBD, POSTN, ODAPH, TEAD3, PHOX2A, CFH, STC2, BMPER, HOXB6, PRKCA, FGFR2, SEMA4C, FERMT2, MEDAG, IKBIP, AMOTL2, PLN, IL6ST, TPM2, TM6SF2,
SLC7A4, TMIGD3, HEG1, BGN, SERPINE3, OR10Y1P, ITGA11, BMP10, PRDX6, ITGB1, LIMS4, HOXD11, MGARP, MMP28, RP11-468N14.7, FSTL3, DIRC1, LMO7, NTS, CLDN6, OBP2A, THY1, GPR176, FSTL1, MCAM,
FKBP14, LOXL1, CKAP4, HSPG2, IGF2BP1, RSPO4, RAB27B, LRRC4, ARF4, FHL2, DCBLD1, SOWAHB, TOM1L1, BTG4, FILIP1L, PRDM6, PDGFRB, FERMT1, TFF1, GNG11, S100B, GULP1, EBF4, MCFD2, NTF4,
TMEM98, FGB, RP11-501C14.7, RP11-1059L18.1, SMCO3, DSG2, SNAI2, RP11-468N14.6, S100A16, YIPF5, PLOD2, GALNT10, TBX20, BOK, NUAK1, RBPMS, KLK6, SYNPO2, OR11N1P, P3H3, GJA1, KIRREL1, FZD8, JPH1, LURAP1L
